# sitagliptin

Organism: Homo sapiens
Source: DrugCentral

Targets (6):
- ACE (angiotensin I converting enzyme): pIC50 4.96; enzyme
- DPP4 (dipeptidyl peptidase 4): inhibitor; mechanism of action; pKi 7.774; enzyme
- DPP7 (dipeptidyl peptidase 7): pIC50 4.22; enzyme
- DPP8 (dipeptidyl peptidase 8): pIC50 4.96; enzyme
- DPP9 (dipeptidyl peptidase 9): pIC50 4.7; enzyme
- FAP (fibroblast activation protein alpha): pIC50 5.23; enzyme
